clathrin coat of endocytic vesicle
Mus musculus, Gene Ontology annotations

A clathrin coat found on an endocytic vesicle.

Identifier: GO:0030128
Synonyms: clathrin coat of endocytotic vesicle
Parent terms: is a clathrin vesicle coat; part of clathrin-coated endocytic vesicle membrane
Child terms with annotated genes: AP-2 adaptor complex (13)
Aspect: cellular component
Evidence codes: ISO sequence orthology

Genes annotated directly (1):
- Epn2 (epsin 2): part of, ISO

Further genes annotated to more specific terms (13):
- Ap2a1 (adaptor-related protein complex 2, alpha 1 subunit)
- Ap2a2 (adaptor-related protein complex 2, alpha 2 subunit)
- Ap2b1 (adaptor-related protein complex 2, beta 1 subunit)
- Ap2m1 (adaptor-related protein complex 2, mu 1 subunit)
- Ap2s1 (adaptor-related protein complex 2, sigma 1 subunit)
- Btbd8 (BTB domain containing 8)
- Eps15 (EGFR pathway substrate 15)
- Sgip1 (SH3-domain GRB2-like (endophilin) interacting protein 1)
- Slc18a3 (solute carrier family 18 (vesicular monoamine), member 3)
- Snap91 (synaptosomal-associated protein 91)
- Ston1 (stonin 1)
- Ston2 (stonin 2)
- Tbc1d5 (TBC1 domain family, member 5)
